ethmoid sinus cancer
Homo sapiens, Harmonizome dataset DISEASES Text-mining Gene-Disease Association Evidence Scores

Set type: disease
Association: gene-disease associations from automated text-mining of biomedical literature
Measurement: association by text-mining

Genes (8):
- NDUFS3 (NADH:ubiquinone oxidoreductase core subunit S3)
- PIK3CA (phosphatidylinositol-4,5-bisphosphate 3-kinase catalytic subunit alpha)
- GGT2P (gamma-glutamyltransferase 2, pseudogene)
- LCK (LCK proto-oncogene, Src family tyrosine kinase)
- GGT1 (gamma-glutamyltransferase 1)
- CCND1 (cyclin D1)
- HRAS (HRas proto-oncogene, GTPase)
- ERBB2 (erb-b2 receptor tyrosine kinase 2)
